Relations of Homo sapiens TRAPPC2L in curated interaction databases, through Pathway Commons

TRAPPC2L interacts with ADI1 (BioGRID) [PMID 33961781]; APP (BioGRID) [PMID 21832049]; ARHGEF7 (BioGRID) [PMID 33961781]; ASRGL1 (BioGRID) [PMID 35831314]; BAG3 (BioGRID) [PMID 23824909]; BCL2L14 (IntAct/BioGRID) [PMID 26186194, 28514442, 30833792, 33961781]; BLZF1 (IntAct/BioGRID) [PMID 25416956, 32296183]; BSDC1 (IntAct/BioGRID) [PMID 32296183]; C11orf68 (IntAct/BioGRID) [PMID 32296183]; CABS1 (IntAct/BioGRID) [PMID 26186194, 28514442, 33961781]; CAMK2B (BioGRID) [PMID 33961781]; CEP57L1 (IntAct/BioGRID) [PMID 25416956]; CLPB (BioGRID) [PMID 33961781]; CLUH (BioGRID) [PMID 33961781]; CMBL (BioGRID) [PMID 33961781]; GAB2 (BioGRID) [PMID 33961781]; GLB1 (IntAct/BioGRID) [PMID 28514442]; GPANK1 (IntAct/BioGRID) [PMID 32296183]; GRAMD1B (BioGRID) [PMID 33961781]; LAP3 (IntAct) [PMID 21827752]; LCN2 (IntAct/BioGRID) [PMID 32296183]; LHX2 (IntAct/BioGRID) [PMID 32296183]; LMO3 (IntAct/BioGRID) [PMID 32296183]; MAPT (IntAct) [PMID 35063084]; MB21D2 (IntAct/BioGRID) [PMID 27173435].
TRAPPC2L interacts with MEI4 (IntAct/BioGRID) [PMID 32296183]; MEOX1 (IntAct/BioGRID) [PMID 32296183]; MEOX2 (BioGRID) [PMID 32296183]; MLST8 (BioGRID) [PMID 33961781]; PDLIM7 (IntAct/BioGRID) [PMID 27173435]; POLR2G (IntAct/BioGRID) [PMID 32296183]; POSTN (IntAct) [PMID 21827752]; RAB3IL1 (IntAct/BioGRID) [PMID 27173435]; RAB3IP (IntAct/BioGRID) [PMID 21273506, 27173435]; RAB43 (BioGRID) [PMID 33961781]; RABEP1 (IntAct/BioGRID) [PMID 32296183]; RALBP1 (BioGRID) [PMID 33961781]; REL (IntAct/BioGRID) [PMID 25416956, 32296183]; REPS1 (IntAct/BioGRID) [PMID 25416956, 33961781]; REPS2 (IntAct/BioGRID) [PMID 21827752, 33961781]; RNF169 (BioGRID) [PMID 35831314]; RUFY4 (BioGRID) [PMID 33961781]; SPATA22 (IntAct) [PMID 21827752]; SSX2 (IntAct/BioGRID) [PMID 32296183]; SSX2B (IntAct/BioGRID) [PMID 32296183]; STMN4 (BioGRID) [PMID 33961781]; TBC1D14 (IntAct/BioGRID) [PMID 28514442, 33961781]; TCF4 (IntAct/BioGRID) [PMID 25416956, 32296183]; TESMIN (BioGRID) [PMID 33961781]; TGOLN2 (IntAct/BioGRID) [PMID 29568061].
TRAPPC2L interacts with TMEM102 (IntAct/BioGRID) [PMID 27173435]; TRAPPC1 (IntAct/BioGRID) [PMID 27173435, 28514442, 33961781, 35271311]; TRAPPC10 (IntAct/BioGRID) [PMID 21525244, 27173435, 33961781]; TRAPPC11 (BioGRID) [PMID 21525244, 33961781, 35271311]; TRAPPC12 (IntAct/BioGRID) [PMID 21525244, 26186194, 28514442, 33961781]; TRAPPC13 (IntAct/BioGRID) [PMID 21453443, 33961781]; TRAPPC14 (BioGRID) [PMID 33961781]; TRAPPC2 (IntAct/BioGRID) [PMID 28514442, 33961781, 35271311]; TRAPPC2B (IntAct/BioGRID) [PMID 28514442, 33961781, 35271311]; TRAPPC3 (IntAct/BioGRID/HPRD) [PMID 16189514, 21453443, 21525244, 21827752, 25416956, 27173435 and 3 more]; TRAPPC3L (BioGRID) [PMID 21525244]; TRAPPC4 (IntAct/BioGRID) [PMID 21525244, 27173435, 33961781, 35831314]; TRAPPC5 (IntAct/BioGRID) [PMID 28514442, 33961781]; TRAPPC6A (IntAct/BioGRID) [PMID 21525244, 32296183, 33961781]; TRAPPC6B (BioGRID) [PMID 21525244, 33961781]; TRAPPC8 (IntAct/BioGRID) [PMID 21453443, 21525244, 33961781]; TRAPPC9 (IntAct/BioGRID) [PMID 21525244, 27173435, 33961781]; TRIM35 (BioGRID) [PMID 33961781]; TRIP6 (IntAct/BioGRID) [PMID 25416956]; WNT5A (BioGRID) [PMID 33961781]; YPEL3 (BioGRID) [PMID 32296183]; ZBTB42 (IntAct/BioGRID) [PMID 32296183]; ZRANB1 (BioGRID) [PMID 35944360].
TRAPPC2L is in a complex with TRAPPC1 (IntAct/CORUM) [PMID 14681455, 21525244, 24917561, 27066478]; TRAPPC10 (IntAct/CORUM) [PMID 14681455, 21525244, 24917561, 27066478]; TRAPPC11 (IntAct/CORUM) [PMID 14681455, 21525244, 24917561, 27066478]; TRAPPC12 (IntAct/CORUM) [PMID 14681455, 21525244, 24917561, 27066478]; TRAPPC13 (IntAct) [PMID 14681455, 24917561, 27066478]; TRAPPC2 (IntAct/CORUM) [PMID 14681455, 21525244, 24917561, 27066478]; TRAPPC2B (IntAct) [PMID 14681455, 24917561, 27066478]; TRAPPC3 (IntAct/CORUM) [PMID 14681455, 21525244, 24917561, 27066478]; TRAPPC3L (CORUM) [PMID 21525244]; TRAPPC4 (IntAct/CORUM) [PMID 14681455, 21525244, 24917561, 27066478]; TRAPPC5 (IntAct/CORUM) [PMID 14681455, 21525244, 24917561, 27066478]; TRAPPC6A (IntAct/CORUM) [PMID 14681455, 21525244, 24917561, 27066478]; TRAPPC6B (IntAct/CORUM) [PMID 14681455, 21525244, 24917561, 27066478]; TRAPPC8 (IntAct/CORUM) [PMID 14681455, 21525244, 24917561, 27066478]; TRAPPC9 (IntAct/CORUM) [PMID 14681455, 21525244, 24917561, 27066478].